Transcription factor: ZNF280B (zinc finger protein 280B)
Species: Homo sapiens
Database: ChEA3 tissue library, ovary
Content: genes co-expressed with the factor in samples of this tissue

Co-expressed genes (300):
SVBP, CH17-8C20.5, RTN4IP1, LSM12, ZNF57, DNAJB7, B3GALNT1P1, TASP1, MPHOSPH10, TBC1D22B, PET100, SRP14, HNRNPA1P3, RPL7L1P9, RPL21P123, HNRNPA1P22, RPL21P40, RPL21P18, RP11-651J20.1, RP11-1060J15.5, MTHFD2P4, WBP11P1, KRT18P33, FGFR3P1, CTD-2522B17.8,
CARS1P1, RP11-950K24.2, IQCB2P, RP11-209A2.1, OR6F1, PSMC1P13, HMGB3P12, VHLL, OR1P1, BTF3L4P1, DIRC1, RP11-433P17.1, NGDN, RPL34P6, SLC22A16, NOL8P1, RP11-41L14.1, VN1R83P, RP5-1065J22.4, REXO1L4P, RP11-113K21.3, TARDBPP1, RPS15AP11, CCDC167, ZC4H2,
RP11-423F24.3, ITIH6, RPS7P8, SLC35A1, RP11-402P6.15, RP11-71H17.1, RP11-90P5.1, OR6S1, TPT1P4, RBM8A, METTL8P1, FRG1, BEX5, C11orf52, OR1X5P, OR7E161P, MED27, OR2BH1P, MAD2L1BP, MEA1, DUXAP7, MRPL14, RPL23AP2, RP11-713H12.2, IDI2,
KLK3, PBDC1, MTCO2P23, AC068657.2, AC006028.11, QRSL1, GARIN3, EBAG9, CFAP126, RP11-524L6.4, CICP22, AC073135.4, RP11-544M22.13, SRP19, RP11-458I7.1, BROX, NT5DC3, YWHAEP5, OARD1, MAGOH, MAGEE1, RPL23AP58, PRPF38A, CCL4L2, PLAUR,
DEDD, MAPK1IP1L, LHFPL1, TMEM14A, GAPDHP2, RP11-691N7.6, YBX1P8, CNOT9, MTND1P14, MORN5, SLC22A11, RP11-420H19.3, ARL3, ATP5MG, RP3-347M6.1, H1-12P, SALL4P7, NKIRAS1, LLPH, RP11-139K1.2, CTD-2008P7.6, TMEM179, CAPSL, RPL32P26, CCDC27,
RP11-486A14.1, CIMIP7, CIMAP3, CFAP276, CCDC181, RP11-451G4.2, NDUFB2, PRELID3BP6, TMEM217, TOB1, IAH1, USP2, ORMDL2, IL23A, PSMD12P1, RPL23AP57, SOSTDC1, KDM1B, CASP2, SNRPN, LAPTM4A, BLOC1S3, BHLHE22, RP11-577H5.5, SLC7A7,
USP32P3, DCP1A, RHOXF2, RP11-444J21.2, RP11-762I7.5, CD63, H3-3B, SOX4, SF3B5, GRM1, EIF5AL1, BEX3, GSTP1, APOOL, ADAM20P2, FAM180A, KRT18P41, SSBP1, ING3, CDSN, SLC6A6P1, SPCS2, RAB2B, NEMF, PCP4,
CCL3, ZNF322P1, CCL3L1, DPY30, COA3, SS18L2, RP11-680E19.1, CCL4, ZNF474, ARHGEF26, DAZAP2, VPS29, B4GALT3, PDZK1IP1, ZNF143, CEP295NL, IFITM3, PDCL3, TIMM17A, TMEM179B, POLR1C, THG1L, PSMB5, NEDD8, RPL10P3,
PAFAH1B2, DGUOK, SLC38A7, MSI1, SNRPG, C1orf56, FREM3, ATP5MC1P6, HSF2, UCP2, ASIC3, MAGEH1, IRF6, UBE2B, RP11-466G12.3, RSPH9, RSPH4A, RP11-460N20.7, ZNF165, CLPS, BIN2P1, CHP1, EIF1, TM2D1, COX17,
TMEM258, RAP2B, MAPRE2, RP11-33O4.2, COQ10B, AC019097.7, CUL1P1, RP11-777J24.1, LILRP1, VWA5A, RABIF, POMP, RP11-113I24.1, RP1-22N22.1, FCRLB, TAGLN2, AC069542.1, CETN3, TEKT2, SPCS2P4, SMNDC1, UTP11, RABGEF1, DAAM1, PDCL3P5,
MTND4P6, TCEAL9, MIF4GD, CRIPT, ANAPC11, RPL23AP55, RIT1, KATNA1, TFB1M, PMAIP1, SNRPB2, NBDY, AC079150.2, NGF, RRP15, MNAT1, CACUL1, CAPN12, FGF8, HSP90AB1, LMAN2L, RP11-329J18.4, RBBP4P1, AK6, DYNLL1,
TMSB4XP4, RBX1, IFTAP, TSTD1, SOX15, CCL3L3, RP11-356M20.2, RAMAC, CTD-2552B11.3, RPS23P8, RP11-328L11.1, FAM229B, CAP1P2, PACRG, TBCA, OAZ2, TMEM200C, DPF2, HARBI1, TULP3, NDUFC2-KCTD14, CLIC2, MT1F, NRBF2, RPS28
